Organism: Macaca mulatta
Source: Gene Ontology annotations
Aspect: biological process
Evidence codes: IEA electronic annotation

Genes annotated directly (1):
- SMURF1 (SMAD specific E3 ubiquitin protein ligase 1): involved in, IEA

GO term: engulfment of target by autophagosome
The membrane invagination process by which an autophagosomal membrane surrounds an object that will be degraded by macroautophagy.
Identifier: GO:0061736
Parent terms: is a membrane invagination; part of autophagosome assembly
